GO term: L-methionine (R)-S-oxide reductase activity
Species: Aspergillus nidulans FGSC A4
Database: Gene Ontology annotations
Description: Catalysis of the reaction: [thioredoxin]-disulfide + L-methionine + H2O = L-methionine (R)-S-oxide + [thioredoxin]-dithiol.
Identifier: GO:0033745
Parent terms: is a oxidoreductase activity, acting on a sulfur group of donors, disulfide as acceptor
Aspect: molecular function
Evidence codes: IBA biological aspect of ancestor; IEA electronic annotation

Genes annotated directly (1):
- ANIA_07668 (L-methionine (R)-S-oxide reductase): enables, IBA; IEA
